Organism: Macaca mulatta
Source: Gene Ontology annotations
Aspect: biological process
Evidence codes: IEA electronic annotation

Genes annotated directly (1):
- WRN (WRN RecQ like helicase): involved in, IEA

GO term: positive regulation of strand invasion
Any process that increases the rate, frequency or extent of strand invasion. Strand invasion is the process in which the nucleoprotein complex (composed of the broken single-strand DNA and the recombinase) searches and identifies a region of homology in intact duplex DNA. The broken single-strand DNA displaces the like strand and forms Watson-Crick base pairs with its complement, forming a duplex in which each strand is from one of the two recombining DNA molecules.
Identifier: GO:0098530
Synonyms: positive regulation of Rad51-mediated strand invasion
Parent terms: is a positive regulation of DNA metabolic process; is a regulation of strand invasion
Regulates: positively regulates DNA strand invasion
